negative regulation of actin filament depolymerization
Arabidopsis thaliana, Gene Ontology annotations

Any process that stops, prevents, or reduces the frequency, rate or extent of actin depolymerization.

Identifier: GO:0030835
Synonyms: actin filament stabilization; down regulation of actin filament depolymerization; down-regulation of actin filament depolymerization; downregulation of actin filament depolymerization; negative regulation of actin depolymerization
Parent terms: is a regulation of actin filament depolymerization; is a negative regulation of cytoskeleton organization; is a negative regulation of protein depolymerization; is a negative regulation of supramolecular fiber organization
Regulates: negatively regulates actin filament depolymerization
Child terms with annotated genes: actin filament capping (10)
Aspect: biological process
Evidence codes: IDA direct assay

Genes annotated directly (4):
- VAB1 (ATPase, V1 complex, subunit B protein): acts upstream of or within, IDA PMID:22371505
- VAB2 (ATPase, V1 complex, subunit B protein): acts upstream of or within, IDA PMID:22371505
- VAB3 (ATPase, V1 complex, subunit B protein): acts upstream of or within, IDA PMID:22371505
- VLN1 (villin-like 1): acts upstream of or within, IDA PMID:15659626

Further genes annotated to more specific terms (7):
AFH1, AT2G43800, CPA, CPB, FH19, VLN4, VLN5
